Organism: Rattus norvegicus
Source: Gene Ontology annotations
Aspect: molecular function
Evidence codes: IEA electronic annotation; ISO sequence orthology

Genes annotated directly (1):
- Nmu (neuromedin U): enables, IEA; ISO

GO term: type 1 neuromedin U receptor binding
Binding to a type 1 neuromedin U receptor.
Identifier: GO:0031839
Parent terms: is a neuromedin U receptor binding
